Organism: Schizosaccharomyces pombe
Source: Gene Ontology annotations
Aspect: biological process
Evidence codes: EXP inferred from experiment

Genes annotated directly (1):
- mei2 (RNA-binding protein Mei2): involved in, EXP (happens during meiotic S phase) PMID:41298081

GO term: regulation of RNA export from nucleus
Any process that modulates the frequency, rate or extent of the directed movement of RNA from the nucleus to the cytoplasm.
Identifier: GO:0046831
Synonyms: regulation of RNA export from cell nucleus; regulation of RNA export out of nucleus; regulation of RNA transport from nucleus to cytoplasm; regulation of RNA-nucleus export
Parent terms: is a regulation of nucleobase-containing compound transport; is a regulation of nucleocytoplasmic transport
Regulates: regulates RNA export from nucleus
